# Y39B6A.1

Organism: Caenorhabditis elegans
Source: WormEnrichr library PPI Hubs BioGRID 2018
Set type: interaction partners of the named gene

Genes (33):
slfl-5 R02F11.1 pygl-1 cir-1 unc-97 abu-11 lrx-1 T06E6.10 pqn-71 F01D5.1 ZK632.12 nhr-53 idpb-4 abu-10 pdr-1 mes-4 Y57A10A.24 F41G3.10 abu-15 ikb-1 dpff-1 B0507.1 idpb-2 pqn-54 abu-14
dnc-4 phat-1 spi-2 crim-1 C40A11.2 F08G2.5 ZK1307.8 tnc-2
